# negative regulation of transforming growth factor beta receptor signaling pathway

Organism: Mus musculus
Source: Gene Ontology annotations
Aspect: biological process
Evidence codes: IBA biological aspect of ancestor; IDA direct assay; IEA electronic annotation; IGI genetic interaction; IMP mutant phenotype; ISO sequence orthology; ISS sequence or structural similarity; NAS non-traceable author statement

Any process that stops, prevents, or reduces the frequency, rate or extent of any TGF-beta receptor signaling pathway.

Genes annotated directly (69):
- Vasn (vasorin): involved in, IBA; IEA; ISO
- Hdac1 (histone deacetylase 1): involved in, NAS PMID:22984288
- Tet1 (tet methylcytosine dioxygenase 1): involved in, NAS PMID:22984288
- Spred1 (sprouty protein with EVH-1 domain 1, related sequence): involved in, IDA PMID:25576668; IEA
- Sinhcaf (SIN3-HDAC complex associated factor): involved in, NAS PMID:22984288
- Pmepa1 (prostate transmembrane protein, androgen induced 1): involved in, IDA PMID:20129061; IEA; ISS; IBA; 1 more
- Slc2a10 (solute carrier family 2 (facilitated glucose transporter), member 10): acts upstream of or within, ISO
- Cripto (cripto, EGF-CFC family member): acts upstream of or within, IGI with Hspa5 PMID:17991893
- Arid4b (AT-rich interaction domain 4B): involved in, NAS PMID:22984288
- Lrrc32 (leucine rich repeat containing 32): involved in, IBA
- Trp53 (transformation related protein 53): acts upstream of or within, IMP PMID:15657445
- Ovol2 (ovo like zinc finger 2): involved in, IDA PMID:28455959
- Emilin1 (elastin microfibril interfacer 1): involved in, IMP (occurs in aortic valve; part of aortic valve morphogenesis) PMID:25056700
- Il17rd (interleukin 17 receptor D): involved in, IDA PMID:25576668
- Brms1 (breast cancer metastasis-suppressor 1): involved in, NAS PMID:22984288
- Rbbp7 (retinoblastoma binding protein 7, chromatin remodeling factor): involved in, NAS PMID:22984288
- Spred2 (sprouty-related EVH1 domain containing 2): involved in, IDA PMID:25576668; IEA
- Pbld2 (phenazine biosynthesis-like protein domain containing 2): acts upstream of or within positive effect, ISO
- Sin3a (SIN3 transcription regulator family member A): involved in, NAS PMID:22984288
- Sap30l (SAP30-like): involved in, NAS PMID:22984288
- Onecut1 (one cut domain, family member 1): acts upstream of or within, IGI with Onecut2 (negatively regulates transforming growth factor beta receptor signaling pathway) PMID:16103213
- Ski (ski proto-oncogene): acts upstream of or within, IGI with Smad3 PMID:21937600; ISO | involved in, ISS; IBA; IEA; ISO
- Pparg (peroxisome proliferator activated receptor gamma): acts upstream of or within, ISO | involved in, ISO
- Hdac2 (histone deacetylase 2): involved in, NAS PMID:22984288
- Bmp2 (bone morphogenetic protein 2): acts upstream of or within, ISO
- Fbn2 (fibrillin 2): involved in, IMP PMID:20855508; IEA
- Sap130 (Sin3A associated protein 130): involved in, NAS PMID:22984288
- Fbn1 (fibrillin 1): involved in, IMP PMID:20855508; IEA
- Adamtsl2 (ADAMTS-like 2): acts upstream of or within, IMP PMID:25762570 | involved in, IEA; ISO
- Pdpk1 (3-phosphoinositide dependent protein kinase 1): involved in, IEA
- Htra3 (HtrA serine peptidase 3): involved in, IDA PMID:15206957
- Snx25 (sorting nexin 25): involved in, IDA PMID:21266196; ISO
- Dand5 (DAN domain family member 5, BMP antagonist): acts upstream of or within, IGI with Nodal PMID:14721776
- Cidea (cell death-inducing DNA fragmentation factor, alpha subunit-like effector A): involved in, IDA PMID:17080483
- Skil (SKI-like proto-oncogene): acts upstream of or within, IMP PMID:15677329 | involved in, IBA; IEA; ISO
- Bcl9l (B cell CLL/lymphoma 9-like): involved in, IBA; ISO
- Sap30 (Sin3A associated protein 30): involved in, NAS PMID:22984288
- Ldlrad4 (low density lipoprotein receptor class A domain containing 4): involved in, IMP PMID:24627487; IEA; IBA; ISO
- Pbld1 (phenazine biosynthesis-like protein domain containing 1): acts upstream of or within positive effect, ISO
- Rasl11b (RAS-like, family 11, member B): acts upstream of or within, IDA PMID:15239668
- Cav2 (caveolin 2): acts upstream of or within, IGI with Tgfbr1 (negatively regulates transforming growth factor beta receptor signaling pathway) PMID:21832243
- Ppara (peroxisome proliferator activated receptor alpha): acts upstream of or within, ISO
- Cdh3 (cadherin 3): acts upstream of or within negative effect, ISO
- Gdf15 (growth differentiation factor 15): involved in, IEA
- Nepn (nephrocan): acts upstream of or within, IDA PMID:16990280
- Ing2 (inhibitor of growth family, member 2): involved in, NAS PMID:22984288
- Lrp1 (low density lipoprotein receptor-related protein 1): involved in, IGI with UniProtKB:P01137 (occurs in smooth muscle cell of the pulmonary artery) PMID:31023188
- Arid4a (AT-rich interaction domain 4A): involved in, NAS PMID:22984288
- Spry2 (sprouty RTK signaling antagonist 2): involved in, IDA PMID:25576668
- Suds3 (suppressor of defective silencing 3 homolog (S. cerevisiae)): involved in, NAS PMID:22984288
- Brms1l (breast cancer metastasis-suppressor 1-like): involved in, NAS PMID:22984288
- Ogt (O-linked N-acetylglucosamine (GlcNAc) transferase (UDP-N-acetylglucosamine:polypeptide-N-acetylglucosaminyl transferase)): involved in, NAS PMID:22984288
- Sirt1 (sirtuin 1): involved in, IDA PMID:17098745
- Snx1 (sorting nexin 1): acts upstream of or within, IDA PMID:15239668
- Chst11 (carbohydrate sulfotransferase 11): acts upstream of or within, IMP (negatively regulates transforming growth factor beta receptor signaling pathway) PMID:16079159
- Rbbp4 (retinoblastoma binding protein 4, chromatin remodeling factor): involved in, NAS PMID:22984288
- Wnt1 (WNT family member 1): acts upstream of or within, IDA PMID:16601693
- Ing1 (inhibitor of growth family, member 1): involved in, NAS PMID:22984288
- Fam89b (family with sequence similarity 89, member B): involved in, IDA PMID:12646588; IBA
- Smurf1 (SMAD specific E3 ubiquitin protein ligase 1): involved in, ISS; ISO
- Htra1 (HtrA serine peptidase 1): acts upstream of or within, IDA PMID:14973287
- Strap (serine/threonine kinase receptor associated protein): acts upstream of or within, IDA PMID:9856985 | acts upstream of positive effect, ISO | involved in, IEA
- Glg1 (golgi apparatus protein 1): acts upstream of or within, IMP (negatively regulates transforming growth factor beta receptor signaling pathway) PMID:20530870
- Spry1 (sprouty RTK signaling antagonist 1): involved in, IDA PMID:25576668
- Hspa5 (heat shock protein family A (Hsp70) member 5): acts upstream of or within, IGI with Cripto PMID:17991893
- Spred3 (sprouty-related EVH1 domain containing 3): involved in, IDA PMID:25576668; IEA
- Onecut2 (one cut domain, family member 2): acts upstream of or within, IGI with Onecut1 (negatively regulates transforming growth factor beta receptor signaling pathway) PMID:16103213
- Aspn (asporin): involved in, IDA PMID:17827158; IEA; ISO
- Prdm16 (PR domain containing 16): acts upstream of or within, IMP PMID:20007998 | involved in, ISS; ISO

Genes annotated directly: involved in, ISS; IEA; ISO (6):
Usp15 Veph1 Zfp451 Smad7 Eid2 Zbtb7a

Genes annotated directly: involved in, ISO (13):
Cilp Dnm2 Hspa1a Lemd3 Mtmr4 Peg10 Pin1 Pin1rt1 Ryr1 Skor2 Tgfb3 Tgfbr3 Xbp1

Genes annotated directly: involved in, IEA; ISO (12):
Adam17, Bambi, Cd109, Ints9, Nkx2-1, Ppm1a, Smad6, Smurf2, Snx6, Stub1, Wfikkn1, Wfikkn2

Shown not to apply (1):
- Skor2 : acts upstream of or within, IDA PMID:21937600

Complexes and other annotated entities (1):
- SIN3A histone deacetylase complex, ES cell-specific variant: involved in, NAS PMID:22984288

Identifier: GO:0030512
Synonyms: down regulation of transforming growth factor beta receptor signaling pathway; down-regulation of transforming growth factor beta receptor signaling pathway; downregulation of transforming growth factor beta receptor signaling pathway; negative regulation of TGF-beta receptor signaling pathway; negative regulation of TGFbeta receptor signaling pathway; negative regulation of transforming growth factor beta receptor signalling pathway
Parent terms: is a regulation of transforming growth factor beta receptor signaling pathway; is a negative regulation of transmembrane receptor protein serine/threonine kinase signaling pathway
Regulates: negatively regulates transforming growth factor beta receptor signaling pathway
